larval chitin-based cuticle development (GO:0008363)
Drosophila melanogaster, FlyEnrichr library GO Biological Process 2018

Set type: genes annotated to a Gene Ontology biological process

Genes (28):
pan, SrpRbeta, Pu, Lcp1, Cht2, Apc2, jar, fz2, SoxN, fz, Axn, sgg, Eogt, pygo, CrebA, Sec13, arm, Sar1, Lcp2, Lcp9, wg, Sec23, l(2)gl, Lcp65Ab1, ck,
lgs, Apc, Lcp3
